congenital facial palsy with ptosis and velopharyngeal dysfunction
Rattus norvegicus, Rat Genome Database disease ontology annotations

A syndrome characterized by variable congenital nonprogressive bilateral facial palsy, velopharyngeal dysfunction, and ptosis, without limitation of ocular abduction, limb abnormalities, or impaired cognition that has material basis in heterozygous mutation in the TUBB6 gene on chromosome 18p11.

Identifier: DOID:0070743
Synonyms: FPVEPD; TUBB6-related condition
Parent terms: is a autosomal dominant disease; is a facial paralysis; is a syndrome
Evidence codes: ISO sequence orthology

Genes annotated directly (1):
- Tubb6 (tubulin, beta 6 class V): ISO from OMIM; ISO from ClinVar PMID:25741868
